Phenotype: Pes valgus
Species: Homo sapiens
Database: Human Phenotype Ontology gene annotations
Description: An outward (valgus) deviation of the calcaneus relative to the longitudinal axis of the lower leg at the talocalcaneal (subtalar) joint, such that the heel is everted.
Identifier: HP:0008081
Synonyms: Valgus foot deformity
Parent terms: is a Hindfoot deformity

Genes with this phenotype in their diseases (64):
- CDC42BPB (CDC42 binding protein kinase beta): Chilton-Okur-Chung neurodevelopmental syndrome (OMIM:619841, 1/14)
- FEM1B (fem-1 homolog B): neurodevelopmental disorder with behavioral, ear, and skeletal abnormalities (OMIM:621263, 1/1)
- HNRNPR (heterogeneous nuclear ribonucleoprotein R): neurodevelopmental disorder with dysmorphic facies and skeletal and brain abnormalities (OMIM:620073, 3/4)
- TOR1A (torsin family 1 member A): arthrogryposis multiplex congenita 5 (OMIM:618947, 1/1)
- SMOC1 (SPARC related modular calcium binding 1): microphthalmia with limb anomalies (OMIM:206920, 1/4)
- COL6A3 (collagen type VI alpha 3 chain): Ullrich congenital muscular dystrophy (ORPHA:75840, frequent)
- PUF60 (poly(U) binding splicing factor 60): 8q24.3 microdeletion syndrome (ORPHA:508488, frequent)
- SCN1B (sodium voltage-gated channel beta subunit 1): Dravet syndrome (ORPHA:33069, occasional)
- TRIP4 (thyroid hormone receptor interactor 4): congenital muscular dystrophy-respiratory failure-skin abnormalities-joint hyperlaxity syndrome (OMIM:617066, 2/3); Congenital muscular dystrophy-respiratory failure-skin abnormalities-joint hyperlaxity syndrome (ORPHA:486815, occasional)
- CAPN1 (calpain 1): autosomal recessive spastic paraplegia type 76 (OMIM:616907, 1/8); Autosomal recessive spastic paraplegia type 76 (ORPHA:488594, occasional)
- SCN1A (sodium voltage-gated channel alpha subunit 1): Dravet syndrome (ORPHA:33069, occasional)
- RFT1 (RFT1 glycolipid translocator homolog): RFT1-congenital disorder of glycosylation (OMIM:612015, 3/3)
- GABRG2 (gamma-aminobutyric acid type A receptor subunit gamma2): Dravet syndrome (ORPHA:33069, occasional)
- COL6A2 (collagen type VI alpha 2 chain): Ullrich congenital muscular dystrophy (ORPHA:75840, frequent); Ullrich congenital muscular dystrophy 1B (OMIM:620727, 1/7)
- SYT1 (synaptotagmin 1): Infantile hypotonia-oculomotor anomalies-hyperkinetic movements-developmental delay syndrome (ORPHA:522077, occasional)
- EBF3 (EBF transcription factor 3): Distal deletion 10q syndrome (ORPHA:96148, occasional)
- LARGE1 (LARGE xylosyl- and glucuronyltransferase 1): muscular dystrophy-dystroglycanopathy (congenital with brain and eye anomalies), type A6 (OMIM:613154, 1/2)
- GTF3C3 (general transcription factor IIIC subunit 3): neurodevelopmental disorder with dysmorphic facies, brain anomalies, and seizures (OMIM:621201, 1/1)
- MED16 (mediator complex subunit 16): Guillouet-Gordon syndrome (OMIM:621220, 1/1)
- GNB2 (G protein subunit beta 2): neurodevelopmental disorder with hypotonia and dysmorphic facies (OMIM:619503, 1/12)
- SMG9 (SMG9 nonsense mediated mRNA decay factor): NEURODEVELOPMENTAL DISORDER WITH INTENTION TREMOR, PYRAMIDAL SIGNS, DYSPRAXIA, AND OCULAR ANOMALIES (OMIM:619995, 3/5)
- GARS1 (glycyl-tRNA synthetase 1): Distal hereditary motor neuropathy type 5 (ORPHA:139536, occasional)
- RNU2-2 (RNA, U2 small nuclear 2): developmental and epileptic encephalopathy 119 (OMIM:621304, 1/7)
- NSD1 (nuclear receptor binding SET domain protein 1): Sotos syndrome (OMIM:117550, 7/8)
- NDC1 (NDC1 transmembrane nucleoporin): neurodevelopmental disorder with achalasia, polyneuropathy, and alacrima (OMIM:621328, 1/1)
- KDELR2 (KDEL endoplasmic reticulum protein retention receptor 2): osteogenesis imperfecta, type 21 (OMIM:619131, 1/6)
- SCN4A (sodium voltage-gated channel alpha subunit 4): congenital myopathy 22A, classic (OMIM:620351, 1/5); congenital myopathy 22B (OMIM:620369, 1/10)
- CACNA1C (calcium voltage-gated channel subunit alpha1 C): neurodevelopmental disorder with hypotonia, language delay, and skeletal defects with or without seizures (OMIM:620029, 2/14)
- MYMX (myomixer, myoblast fusion factor): Carey-Fineman-Ziter syndrome 2 (OMIM:619941, 2/2)
- MYPN (myopalladin): Cap myopathy (ORPHA:171881, occasional)
- SLC16A2 (solute carrier family 16 member 2): Allan-Herndon-Dudley syndrome (ORPHA:59, frequent)
- SPRED2 (sprouty related EVH1 domain containing 2): Noonan syndrome 14 (OMIM:619745, 1/4)
- SH3TC2 (SH3 domain and tetratricopeptide repeats 2): Charcot-Marie-Tooth disease type 4C (ORPHA:99949, very rare)
- BAG3 (BAG cochaperone 3): myofibrillar myopathy 6 (OMIM:612954, 1/3)
- MBD5 (methyl-CpG binding domain protein 5): intellectual developmental disorder, autosomal dominant 1 (OMIM:156200, 1/2)
- TPM2 (tropomyosin 2): Cap myopathy (ORPHA:171881, occasional)
- BSCL2 (BSCL2 lipid droplet biogenesis associated, seipin): Distal hereditary motor neuropathy type 5 (ORPHA:139536, occasional)
- COL6A1 (collagen type VI alpha 1 chain): Ullrich congenital muscular dystrophy (ORPHA:75840, frequent)
- COL9A3 (collagen type IX alpha 3 chain): Stickler syndrome, type 6 (OMIM:620022, 3/3)
- PCDH19 (protocadherin 19): Dravet syndrome (ORPHA:33069, occasional)
- MAP3K7 (mitogen-activated protein kinase kinase kinase 7): Frontometaphyseal dysplasia (ORPHA:1826, frequent)
- TPM3 (tropomyosin 3): Cap myopathy (ORPHA:171881, occasional)
- H4C5 (H4 clustered histone 5): Tessadori-Van Haaften neurodevelopmental syndrome 3 (OMIM:619950, 1/17)
- WAC (WW domain containing adaptor with coiled-coil): Facial dysmorphism-developmental delay-behavioral abnormalities syndrome due to WAC point mutation (ORPHA:466950, occasional)
- PPP1R15B (protein phosphatase 1 regulatory subunit 15B): Primary microcephaly-mild intellectual disability-young-onset diabetes syndrome (ORPHA:391408, occasional)
- REEP1 (receptor accessory protein 1): Distal hereditary motor neuropathy type 5 (ORPHA:139536, occasional)
- FDXR (ferredoxin reductase): multiple mitochondrial dysfunctions syndrome 9B (OMIM:620887, 1/1)
- COL12A1 (collagen type XII alpha 1 chain): Ullrich congenital muscular dystrophy (ORPHA:75840, frequent)
- COPZ1 (coat protein complex I subunit zeta 1): severe congenital neutropenia 12 (OMIM:621439, 1/1)
- ANO1 (anoctamin 1): intestinal dysmotility syndrome (OMIM:620045, 1/2)
- FLNA (filamin A): Frontometaphyseal dysplasia (ORPHA:1826, frequent)
- LRRC7 (leucine rich repeat containing 7): autosomal dominant intellectual developmental disorder 77 (OMIM:621415, 2/18)
- TRMT10A (tRNA methyltransferase 10A): Primary microcephaly-mild intellectual disability-young-onset diabetes syndrome (ORPHA:391408, occasional)
- RAI1 (retinoic acid induced 1): PMP22-RAI1 contiguous gene duplication syndrome (ORPHA:477817, occasional)
- HK1 (hexokinase 1): Charcot-Marie-Tooth disease type 4G (ORPHA:99953, occasional)
- SCN2A (sodium voltage-gated channel alpha subunit 2): Dravet syndrome (ORPHA:33069, occasional)
- WDR19 (WD repeat domain 19): cranioectodermal dysplasia 4 (OMIM:614378, 2/2); asphyxiating thoracic dystrophy 5 (OMIM:614376, 1/1)
- GABRA1 (gamma-aminobutyric acid type A receptor subunit alpha1): Dravet syndrome (ORPHA:33069, occasional)
- GDF5 (growth differentiation factor 5): acromesomelic dysplasia 2A (OMIM:200700)
- FBN1 (fibrillin 1): progeroid and marfanoid aspect-lipodystrophy syndrome (OMIM:616914, 1/1)
- LONP1 (lon peptidase 1, mitochondrial): CODAS syndrome (OMIM:600373, 2/2)
- TCF4 (transcription factor 4): Pitt-Hopkins syndrome (ORPHA:2896, very frequent); Pitt-Hopkins syndrome (OMIM:610954)
- SCN9A (sodium voltage-gated channel alpha subunit 9): Dravet syndrome (ORPHA:33069, occasional)
- PIGG (phosphatidylinositol glycan anchor biosynthesis class G (EMM blood group)): Early-onset epilepsy-intellectual disability-brain anomalies syndrome (ORPHA:488635, occasional)
